Organism: Canis lupus familiaris
Source: Gene Ontology annotations
Aspect: biological process
Evidence codes: IBA biological aspect of ancestor; IEA electronic annotation; ISS sequence or structural similarity

Genes annotated directly (5):
- APOA1 (apolipoprotein A1): involved in, IEA; ISS
- APOA2 (apolipoprotein A2): involved in, ISS; IEA
- FCGR1A (Fc fragment of IgG receptor Ia): involved in, IBA; IEA
- FCGR2B (Fc fragment of IgG receptor IIb): involved in, IBA; IEA
- IL2RG (interleukin 2 receptor subunit gamma): involved in, ISS; IEA

Genes annotated directly: involved in, IEA (18):
- PRKACA (protein kinase cAMP-activated catalytic subunit alpha)
- TULP1 (TUB like protein 1)
- AHSG (alpha 2-HS glycoprotein)
- FCER1G (Fc epsilon receptor Ig)
- IL15 (interleukin 15)
- CD47 (CD47 molecule)
- DOCK2 (dedicator of cytokinesis 2)
- FPR2 (formyl peptide receptor 2)
- CALR (calreticulin)
- MERTK (MER proto-oncogene, tyrosine kinase)
- PYCARD (PYD and CARD domain containing)
- LMAN2 (lectin, mannose binding 2)
- RAB27A (RAB27A, member RAS oncogene family)
- GAS6 (growth arrest specific 6)
- IL2RB (interleukin 2 receptor subunit beta)
- STAT3 (signal transducer and activator of transcription 3)
- CAMK1D (calcium/calmodulin dependent protein kinase ID)
- PTPRC (protein tyrosine phosphatase receptor type C)

Genes annotated directly: involved in, IBA (10):
LOC119868972 LOC485809 LOC609523 A0A8I3PWS3 A0A8I3PDV7 SIRPA A0A8I3S0A6 A0A8I3P6W8 SFTPD A0A8I3S5W6

Further genes annotated to more specific terms (9):
APPL2, TREM2, C2, COLEC11, RAB31, C3, COLEC10, F2RL1, MYO18A

GO term: positive regulation of phagocytosis
Any process that activates or increases the frequency, rate or extent of phagocytosis.
Identifier: GO:0050766
Synonyms: up regulation of phagocytosis; up-regulation of phagocytosis; upregulation of phagocytosis
Parent terms: is a positive regulation of endocytosis; is a regulation of phagocytosis
Regulates: positively regulates phagocytosis
Child terms with annotated genes: positive regulation of phagocytosis, engulfment (5); positive regulation of opsonization (3); positive regulation of Fc-gamma receptor signaling pathway involved in phagocytosis (1); positive regulation of apoptotic cell clearance (2)
